Phenotype: normal histone H3-K9 dimethylation at centromere outer repeat during vegetative growth
Species: Schizosaccharomyces pombe
Database: PomBase single-locus phenotype annotations
Description: A cellular process phenotype observed in the vegetative growth phase of the life cycle in which the dimethylation of lysine at position 9 of histone H3 in centromere outer repeat regions is normal (i.e. indistinguishable from wild type).
Identifier: FYPO:0004743
Synonyms: normal histone H3-K9 dimethylation at centromere otr during vegetative growth; normal histone H3-K9 dimethylation at centromere outer repeat region during vegetative growth; normal histone H3K9me2 at centromere outer repeat during vegetative growth
Parent terms: is a normal histone H3-K9 methylation at centromere during vegetative growth

Genes whose perturbation gives this phenotype (8):
- swi6 (heterochromatin (HP1) family chromodomain protein Swi6): swi6delta (deletion, Chromatin immunoprecipitation experiment) PMID:26438724; swi6+ (wild_type, Overexpression, cell growth assay) PMID:24240238
- pob3 (histone H2A-H2B chaperone, FACT complex subunit Pob3): pob3delta (deletion, Chromatin immunoprecipitation experiment) PMID:17614284
- ago1 (argonaute): ago1-F276A (amino_acid_mutation, Not assayed or wild type, Chromatin immunoprecipitation experiment) PMID:17310250
- epe1 (Jmjc domain-containing protein Epe1): epe1delta (deletion, Chromatin immunoprecipitation experiment) PMID:27648579; epe1delta (deletion, Chromatin immunoprecipitation experiment) PMID:21215368
- poz1 (protein Poz1): poz1delta (deletion, Chromatin immunoprecipitation experiment) PMID:24240238; poz1-W209A (amino_acid_mutation, Not assayed or wild type, cell growth assay) PMID:24240238
- hht3 (histone H3 h3.3): hht3-K9M,S10D (amino_acid_mutation, Not assayed or wild type, Chromatin immunoprecipitation experiment) PMID:27648579
- sfh1 (RSC complex subunit Sfh1): sfh1-13 (amino_acid_mutation, Not assayed or wild type, Chromatin immunoprecipitation experiment) PMID:30155942
- hrp3 (CHD family chromatin remodeller Hrp3): hrp3delta (deletion, Chromatin immunoprecipitation experiment) PMID:22990236
